Organism: Gallus gallus
Source: miEAA, miRBase Seed family mature

microRNAs (1):
- gga-miR-12248-3p

microRNA set: GUACGGA
